Disease: Subcutaneous panniculitis-like T-cell lymphoma
Species: Homo sapiens
Database: DisGeNET, all sources
UMLS: C0522624
Class: Neoplastic Process

Score 0.3 or more (1):
HAVCR2

Score below 0.1, mostly text-mined (12):
- NCAM1 (neural cell adhesion molecule 1)
- TNFRSF8 (TNF receptor superfamily member 8)
- IL3RA (interleukin 3 receptor subunit alpha)
- TIA1 (TIA1 cytotoxic granule associated RNA binding protein)
- SMUG1 (single-strand-selective monofunctional uracil-DNA glycosylase 1)
- ALK (ALK receptor tyrosine kinase)
- IL1B (interleukin 1 beta)
- MYC (MYC proto-oncogene, bHLH transcription factor)
- TRBV20OR9-2 (T cell receptor beta variable 20/OR9-2 (non-functional))
- RHOJ (ras homolog family member J)
- ARID1B (AT-rich interaction domain 1B)
- TSPYL2 (TSPY like 2)
